GO term: Hsp70 protein binding
Species: Sus scrofa
Database: Gene Ontology annotations
Description: Binding to a Hsp70 protein, heat shock proteins around 70kDa in size.
Identifier: GO:0030544
Parent terms: is a heat shock protein binding; is a protein-folding chaperone binding
Aspect: molecular function
Evidence codes: IBA biological aspect of ancestor; IEA electronic annotation; ISS sequence or structural similarity

Genes annotated directly (6):
- CYP2E1 (cytochrome P450 family 2 subfamily E member 1): enables, IEA; ISS
- DNAJC18 (DnaJ heat shock protein family (Hsp40) member C18): enables, IBA
- DNAJC2 (DnaJ heat shock protein family (Hsp40) member C2): enables, IEA; IBA
- RNF207 (ring finger protein 207): enables, IEA; IBA
- ST13 (ST13 Hsp70 interacting protein): enables, IBA
- TTC4 (tetratricopeptide repeat domain 4): enables, IBA

Genes annotated directly: enables, IEA (28):
- A0A286ZLW1
- A0A287BAZ4
- BAG6 (BAG cochaperone 6)
- BAX (BCL2 associated X, apoptosis regulator)
- CD24
- CDK1 (cyclin dependent kinase 1)
- DNAJA1 (DnaJ heat shock protein family (Hsp40) member A1)
- DNAJA2 (DnaJ heat shock protein family (Hsp40) member A2)
- DNAJA4 (DnaJ heat shock protein family (Hsp40) member A4)
- DNAJB2 (DnaJ heat shock protein family (Hsp40) member B2)
- DNAJB3 (DnaJ heat shock protein family (Hsp40) member B3)
- DNAJB6 (DnaJ heat shock protein family (Hsp40) member B6)
- DNAJB8 (DnaJ heat shock protein family (Hsp40) member B8)
- DNLZ (DNL-type zinc finger)
- DRC9 (dynein regulatory complex subunit 9)
- ERN1 (endoplasmic reticulum to nucleus signaling 1)
- FICD (FIC domain protein adenylyltransferase)
- GPR37 (G protein-coupled receptor 37)
- METTL21A (methyltransferase 21A, HSPA lysine)
- MVD (mevalonate diphosphate decarboxylase)
- NUP62 (nucleoporin 62)
- PGLYRP1 (peptidoglycan recognition protein 1)
- PPEF2 (protein phosphatase with EF-hand domain 2)
- SACS (sacsin molecular chaperone)
- SNCA (synuclein alpha)
- SPN (sialophorin)
- STUB1 (STIP1 homology and U-box containing protein 1)
- TSC1 (TSC complex subunit 1)

Genes annotated directly: enables, IBA; IEA (5):
- DNAJB1 (DnaJ heat shock protein family (Hsp40) member B1)
- DNAJB12 (DnaJ heat shock protein family (Hsp40) member B12)
- DNAJB14 (DnaJ heat shock protein family (Hsp40) member B14)
- HIKESHI (heat shock protein nuclear import factor hikeshi)
- PACRG (parkin coregulated)
